Phenotype: chemical compound accumulation: abnormal (alpha-D-Man-(1->2)-alpha-D-Man-(1->2)-alpha-D-Man-(1->3)-[alpha-D-Man-(1->3)-[alpha-D-Man-(1->6)]-alpha-D-Man-(1->6)]-beta-D-Man-(1->4)-beta-D-GlcNAc-(1->4)-D-GlcNAc)
Species: Saccharomyces cerevisiae S288C
Database: Saccharomyces Genome Database phenotype annotations
Parent terms: is a chemical compound accumulation: abnormal

Genes whose perturbation gives this phenotype (1):
- MNL1 (alpha-1,2-mannosidase MNL1): overexpression, classical genetics, increased accumulation of Man7GlcNAc2 and reduced accumulation of Man8GlcNAc2 PMID:19124653
